Gene-disease associations from all sources, text mining included, DisGeNET
Organism: Homo sapiens
Each line gives the genes, then the name.

FMR1 -> Congenital macroorchidism
IL1B, HDGFL2 -> Congenital malaria
MAML3 -> Congenital malformation of cardiac chambers and connections, unspecified
PDCD10, CCM2 -> Congenital malformation of cerebral vessels NOS
KERA -> Congenital malformation of cornea NOS
POLR3A, ANKRD11 -> Congenital malformation of the left heart
LBR, PAX2, HNF1A -> Congenital malformation of the urinary system
RAB18, TBC1D20 -> Congenital malformation syndromes affecting facial appearance
PIK3CA -> Congenital malformation syndromes involving early overgrowth
SMOC1 -> Congenital malformation syndromes involving limbs
CHDH -> Congenital malformations of palate, not elsewhere classified in ICD10CM
HDAC6 -> Congenital malformations, deformations and chromosomal abnormalities (Q00-Q99)
CRYBB2 -> Congenital membranous cataract
SMC1A, RAD21, SMC3, BRD4, NIPBL -> Congenital muscular hypertrophy-cerebral syndrome
DOK7, GRN, AGRN -> Congenital myasthenic syndrome ib
RYR1 -> Congenital myopathy with myasthenic-like onset
NRAS, SOX10, TP53, PXDN, CDON -> Congenital naevus
ALK, MYCN -> Congenital neuroblastoma
ELP1, MPZ -> Congenital neuropathy
VPS45, MPO -> Congenital neutropenia, myelofibrosis, nephromegaly syndrome
ITPR1 -> Congenital non-progressive ataxia
BNC2 -> Congenital obstruction of bladder neck
ADGRG2 -> Congenital obstructive azoospermia
DUSP16 -> Congenital obstructive hydrocephalus
KRT85 -> Congenital onychodystrophy
SHOX -> Congenital osteodystrophy
SLC35A2, MAGEL2 -> Congenital overgrowth of lower limb
SMARCAD1 -> Congenital palmoplantar keratodermia
CTSC -> Congenital palmoplantar keratosis
TSHZ3 -> Congenital pelviureteric junction obstruction
SFTPC -> Congenital peripheral neuropathy
TOE1 -> Congenital pontocerebellar hypoplasia type 7
CHMP1A -> Congenital pontocerebellar hypoplasia type 8
CRYAB, MIP, PITX3 -> Congenital posterior polar cataract
COCH -> Congenital prelingual deafness
NF1 -> Congenital pseudoarthrosis
FGFR2, TBX4 -> Congenital pulmonary acinar dysplasia
ACVRL1, ENG, SMAD4, PTPN14 -> Congenital pulmonary arteriovenous malformation
KRT10, KRT1, TMEM99, KRT2 -> Congenital reticular ichthyosiform erythroderma
RS1 -> Congenital retinal aneurysm
